Organism: Homo sapiens
Source: DisGeNET, curated associations
Class: Sign or Symptom

Associated genes (5):
- IL6 (interleukin 6): score 0.36; CTD; 1 papers
- CSF3 (colony stimulating factor 3): score 0.32; CTD; 1 papers
- IFNA2 (interferon alpha 2): score 0.31; CTD; 1 papers
- GNRH1 (gonadotropin releasing hormone 1): score 0.30; CTD; 1 papers
- OXT (oxytocin/neurophysin I prepropeptide): score 0.30; CTD; 1 papers

Disease: Headache
UMLS: C0018681
